Organism: Homo sapiens
Source: Enrichr library Rare Diseases GeneRIF Gene Lists
Set type: genes associated with a disease
Resource: https://www.ncbi.nlm.nih.gov/gene/about-generif

Genes (14):
ADAM28, BMP1, IL12RB1, IL17A, LOXL2, SLC26A2, SMAD2, SMAD3, SMAD4, SMAD7, STAT3, TGFB1, TGFBR1, TGFBR2

Gene list: Camurati-Engelmann disease
